# CAMK1A

Organism: Homo sapiens
Source: PTMsigDB
Category: kinase substrate sites from in vitro kinase-to-phosphosite screens

Substrates and sites (9):
- CAMK1 (calcium/calmodulin dependent protein kinase I): S363
- EEF1B2 (eukaryotic translation elongation factor 1 beta 2): S141
- MKI67 (marker of proliferation Ki-67): T1764
- PLEKHA5 (pleckstrin homology domain containing A5): S302
- PPP2R5A (protein phosphatase 2 regulatory subunit B'alpha): S472
- RBMX (RNA binding motif protein X-linked): S317
- SERBP1 (SERPINE1 mRNA binding protein 1): S243
- SRPK1 (SRSF protein kinase 1): S35
- USP8 (ubiquitin specific peptidase 8): S718
